# Hdac4 (histone deacetylase 4)

Organism: Mus musculus
Source: TransmiR v3, literature

Repressed microRNAs (1):
- mmu-mir-29a: feedback loop; PMID 24096265
